chemical compound accumulation: increased (lipid)
Saccharomyces cerevisiae S288C, Saccharomyces Genome Database phenotype annotations

Parent terms: is a chemical compound accumulation: increased

Genes whose perturbation gives this phenotype (10):
- ACC1 (acetyl-CoA carboxylase ACC1): overexpression, classical genetics PMID:23899824
- NDC1 (Ndc1p): overexpression, classical genetics, drastic increase in total lipid content PMID:37154843
- PHO90 (SPX domain-containing inorganic phosphate transporter): null, classical genetics PMID:16556980
- SPT21 (Spt21p): null, classical genetics PMID:16556980
- URE2 (glutathione peroxidase): null, classical genetics, Increased accumulation at 24 h time point PMID:34152451
- DGA1 (diacylglycerol O-acyltransferase): overexpression, classical genetics PMID:23899824
- SNF2 (SWI/SNF catalytic subunit SNF2): null, classical genetics PMID:16556980
- PRE9 (proteasome core particle subunit alpha 3): null, classical genetics PMID:16556980
- IRA2 (Ras GTPase activating protein IRA2): null, classical genetics PMID:16556980
- HMG1 (hydroxymethylglutaryl-CoA reductase (NADPH) HMG1): overexpression, classical genetics, drastic increase in total lipid content PMID:37154843
